peroxisome biogenesis disorder 3A
Xenopus laevis, Alliance of Genome Resources disease annotations

A Zellweger syndrome that has material basis in homozygous or compound heterozygous mutation in the PEX12 gene on chromosome 17.

Identifier: DOID:0080478
Synonyms: PBD3A; peroxisome biogenesis disorder 3A (Zellweger)
Parent terms: is a peroxisomal biogenesis disorder; is a Zellweger syndrome
Evidence codes: IEA electronic annotation

Associated genes (2):
- pex12.L (peroxisomal biogenesis factor 12 L homeolog): implicated via orthology, IEA based on PEX12 (Hsa)
- pex12.S (peroxisomal biogenesis factor 12 S homeolog): implicated via orthology, IEA based on PEX12 (Hsa)
